Organism: Homo sapiens
Source: Harmonizome dataset Allen Brain Atlas Prenatal Human Brain Tissue Gene Expression Profiles
Set type: tissue
Association: gene-tissue associations by differential expression of gene across tissues
Measurement: gene expression by microarray

High expression (1030):
SPDYC, CCDC117, IRF2BP1, PLA2G4F, HOXD8, ZFAT, TTC22, EPHA6, HDHD3, ASB18, PHF13, PARVB, ZNF485, MATN1-AS1, MAPK3, TIGD2, UNCX, COP1, LRP1, BHLHE40, CXCL6, MBLAC2, PGK2, TBC1D8, OR1C1,
UBTF, ACTL10, TBC1D17, CEP68, TAS2R45, EFL1, RYR2, SH2D4A, UTP25, OPRL1, OR5K4, ZNF221, LOC388248, EPHX4, CAPZA3, PRRG3, ALG2, GPRIN3, AHDC1, ADGRG6, ADAM30, MROH7, DHRS13, ABCA7, SLC37A3,
ERVMER34-1, ZSWIM8, DANCR, RSKR, PIK3IP1, TLX1NB, KLF10, DOCK9, AVPR1A, FAM13A-AS1, RASL11B, GPR139, SLC5A8, UVRAG, BRWD1, PCDHA13, CDH26, TIGAR, SESTD1, RAP2A, SRCAP, GRK1, TAS2R30, ALKBH4, CD5,
KLHL32, C3orf80, TTLL9, CCR3, SETX, TTTY13, LINC01549, CYP2R1, GRHL2, SMPD5, DIXDC1, PPP1R26, SLC35G4, ATRN, ZNF667, CNOT4, ING2, ANKRD52, TSSK2, PELO, ADARB1, SPAM1, VTA1, HCP5, TNFAIP2,
ARMH3, PPFIA2, FRK, LOC100130093, BICRAL, FRMD3, ANKRD12, INTS10, KLHL8, GPRC5D, NCF1C, KPNA1, KIAA0513, LRFN2, ZNF445, NAA30, ADAT2, POLR1A, DNMT3L, LRCH1, SPO11, EXOC3L1, LINC01140, EXD3, TSBP1,
TIGD5, RGS6, C1QL4, KCNAB2, CLNK, ZNF546, KIAA1586, ITCH, BRS3, PRINS, LY6G6E, LPXN, TENT4B, SLX1A, PRKN, TNKS2, FBXO48, DPY19L3, IDUA, SENP7, NMBR, ZNF385B, KCNJ14, CDHR3, OSBPL8,
TSKU, RNF183, RB1CC1, CCDC7, ZNF518B, KCNH2, FMN2, TAS2R14, CEP162, CBLB, CLK4, PRKAB2, U2SURP, GALC, AZU1, LINC00470, SEPTIN8, STARD13, THBS1, LINC02908, PRDM10, PIK3R1, C4orf46, CBFA2T3, MPHOSPH10,
EPHA7, DLGAP1, SEC24D, ZNF311, CACNB4, CWC22, NSMAF, TAAR6, LOC440461, MC5R, RBM24, ZFC3H1, CACNA1S, CSAD, ODF1, LLGL2, TRIR, CDC42SE1, HSPC081, OR52E2, USP51, ZNF33B, HNRNPDL, ADAMTSL4-AS1, TSPEAR-AS2,
DCP2, WDR59, CCDC171, EXOC8, LINC01556, SLC6A15, FBXW12, HEATR5B, CATSPERE, RAP2B, ANKH, ARHGAP20, CNDP1, MAN1A2, AFG2B, USP46, SMG1, B3GNT2, EPOR, JAK2, ZNF597, MUC5AC, SKIC2, HRH2, PTP4A1,
ANKRD34A, POM121C, CYLC1, LOC554174, CACNG3, LOC650157, NEIL1, NBEA, NPR2, SYT16, LPL, ZNF792, ARHGAP1, DAAM2, MIR137HG, SEC31A, SIRT5, SEMA3A, NAV3, TAS2R31, RAI2, PIWIL4, ZNF780A, CYP46A1, ZNF285,
LGSN, SLC38A1, LCE2C, UBR3, DAAM1, USP20, VSIG8, CEP170, ANKRD20A7P, NIBAN3, BOD1L1, NXNL2, ZDHHC18, LRRC37B, UNC13C, REV1, GRM3, CAMK4, SEMG1, TAFA2, ADTRP, ZNF41, ZNF2, UBXN2B, ZBTB35,
FHIP1B, PDIK1L, HCG26, ANGPT4, IPMK, MUSK, GSDMB, TRMT61A, HOMER1, CENPT, ARHGEF11, SPATA25, H4C16, ZFP1, SHISA2, PSD3, ZC3H8, TMEM167B, WNT3A, NT5C3A, KLHL1, FOXJ3, GON4L, FASN, RAVER2,
CYTIP, RRP1B, ZNF846, FERMT2, SLC25A42, FAM110B, EDEM3, PHF1, NEDD9, LINC00294, DPY19L1P1, OR10G9, TAP2, NLGN3, OSTN, CSTF2T, CLDN9, SEL1L, TIGD7, ABCE1, ARL14, SPIN3, TANC2, SDAD1, HCN3,
HMGN3-AS1, SSBP2, MAGEB3, GPATCH8, LOC202181, TCEANC, KALRN, POLH, DGAT2L6, DYRK2, VPS13C, REP15, NPR3, NRG3, GOSR2, SIRT1, MMEL1, ARMCX5, SORCS1, PIEZO2, SON, AP2A1, DLEU7, KIAA1217, RAB14,
PWWP2A, NOP9, TNFSF8, SEC31B, MKRN1, MPV17L, KAZN, AP1G1, CYP1B1-AS1, H2AJ, LOC100131943, ANLN, KRTAP4-12, RNF138, SNX29, SPATA31G1, EPB41L4A, CSMD2, TCP10L, PRR34, SLAIN2, SMCHD1, BCL2, ZSCAN26, OR5M8,
CHL1, PCGF2, CDPF1, KCNK4, NPEPPS, RAD50, SGK1, CLIC3, SLC25A51P1, LINC00588, CNTD1, KIDINS220, GABPB1-IT1, KHDC3L, ATXN1L, ZNF654, EIF2A, DOP1A, PHF20L1, MTMR7, G6PC3, TSPO, CEP290, KLHL31, ZNF821,
MAN2A2, ACAP3, TRAPPC8, PAPOLG, PIAS2, INSR, STYX, PHF3, FAM135A, ARMH4, ZBTB8A, BPTF, CHST15, SYT13, RHCG, RYR3, USP37, CREBZF, TMEM273, CYRIA, JMY, PLAC1, KLHL14, RANBP3L, SSBP3,
LOC100130507, LILRA4, LENG9, CUL3, INTS6L, PICALM, VWA8, LRIF1, LETMD1, UNC45B, TRAPPC11, PCDHB18P, FAM161B, STC1, KBTBD11, ARID4A, PEX5L, DYNC1I2, NT5DC3, ADGRF4, OR4A16, KCTD12, PUS7L, WDFY3, CCR5,
ACTN2, ASTE1, SLC28A3, C20orf203, R3HCC1L, A4GALT, FAM234B, FBXL20, PCDHB14, KRTAP5-6, DNM1L, GRID1, OR8K5, GOLGA5, CENPBD1P, PAPPA2, LINC00593, STK31, ZNF682, ZFYVE26, LOC442517, LINC00342, CHERP, HIF1A, RIPPLY2,
ALDH8A1, GPRIN1, MSL3B, CCDC174, PDS5B, UGT1A9, ATAD2B, IQCF3, GALNT13, F8, GNB1L, ZNF248, MINDY4, OPN1LW, TFE3, DKFZP434F142, ZNF514, C6orf58, ARFGEF1, DAZAP2, RALGAPA1, GPR22, CLIC2, ABCC12, BLID,
C10orf88, ARL17A, GDF9, KIF2A, PRP4K, UBE2QL1, TOX4, ZNF302, RPS18, KRTAP19-7, CLDN19, AMY2A, RAB40AL, SYCP3, STXBP5, IRGM, KRTAP5-3, AQP8, TAS2R43, TLE4, SCO1, SLC26A4-AS1, LMO7, CCPG1, CDKN2A-AS1,
TBC1D22A-AS1, ZNF644, TAOK1, MIOS, RMDN2, RLF, MCTP1, CAND1, PGBD1, TMPRSS13, LCE2B, SBNO1, DDX46, SCUBE3, IL17REL, DICER1, CYP2D7, EED, SIAH3, OR2L2, LRP5L, OR52N2, CDH16, INAVA, UTS2B,
TCEAL1, CES4A, DAB1, PFN3, PLAA, TOMM20, JAKMIP2, CEP63, KDM2B, DMAC1, SMG6, RESF1, GNAI1, QSOX1, TRIQK, MSH3, RASAL2, CCL8, NUS1, CCDC81, OR1I1, MARCHF6, GTF2H4, TMEM198B, ZNF112,
TGFA, KLHDC1, NYAP2, UGP2, TOP1P2, ARPP21, KIF16B, ARRB2, LGALSL, ZNF705A, TENM3, CACNG7, VPS50, ASCL1, KHDRBS2, CPVL, LAT, FREM2, NIN, ZBTB2, XPR1, ZFP28, NATD1, EIF4A2, ACAD8,
LINC03042, FLJ40712, IL26, DENND4A, SYT14, ACSM1, ZFYVE9, SIK1, DPP4, ATP2C1, ZNF418, MRAP2, ZNF705D, FLRT2, UTP14C, DYNC1I2P1, GJA10, CTTNBP2NL, GPR52, TRMT44, USP6NL, UBLCP1, NAA15, PTPN2, SLC10A2,
STX6, ENOPH1, VWDE, ZNF569, TNFSF13, UBE2G1, CCDC82, PDYN, FAM171B, OR6N2, RELCH, ARID1A, DIMT1, ADGRG2, SAMTOR, ZBTB38, UBE3A, PTCH2, JMJD1C, QPCTL, ZNF583, MMP14, ZNF749, FCHO2, FOCAD,
THNSL1, LETR1, FAM222B, TNNI3K, LOC100130100, DOK5, MYT1L, CROCC, FRMPD4, ZNF548, DPY19L2, OR2D2, FBXO15, OR6C75, DBIL5P, OR7G3, EXOC6, MAPK8, PEX7, BTBD16, VN1R1, RRN3, SPDYE5, UBR5, IFIT5,
PAK5, KIFAP3, SNX7, FLCN, PCGF1, DUOX1, APOBEC4, PRRC1, CREBRF, AKT3, STRN, WNT5B, DDX10, LOC441528, CTTNBP2, CRYBA4, CERS4, FBXW11, ACBD6, SYN2, RPUSD4, PCSK2, BLTP1, TAF1L, TMEM121B,
FAM8A1, ACBD3, RCBTB2, LOC494141, HCAR2, AFF2, KCNIP2, ENPP4, PTPRD, PRICKLE2, TBC1D4, RHOT1, NEXMIF, CAV3, MIGA2, DDHD1, AMY1B, MGC16142, ZFYVE1, PXYLP1, FKBP5, CFAP20DC, MAP10, ZNF594, LOC100132240,
CAV1, WDSUB1, DACT1, RUFY2, ZNF324, NFS1, ATP8A2, HDAC9, BCAR1, CELA1, AK9, RASA2, BNIPL, LRRC10, TNIK, HERC3, PPP1R10, SCFD2, SGIP1, FBXW7, ASXL1, SNORA70, IREB2, RNF150, PPIL6,
ZUP1, FAM81A, ZBTB18, HECTD2, PDE10A, IGFBP3, ATP12A, POLR2B, DRD1, TSHZ3, COPS2, BCAP29, TCERG1, DGKI, PCDHA9, MRTFA, DDX55, P2RY11, TRPC4, SPATS2, TAS2R10, GTF2H5, ANKRD31, USP15, NME1,
CCKBR, PTPRK, PAK2, PLPPR5, HCP5B, SCNN1B, FMNL2, HSD11B2, NUP58, SHANK2, GRM4, FOXL2, RS1, MCM3AP-AS1, PRELID3A, SLC17A3, GPHN, ERLEC1P1, ACKR3, INHBA, DUS4L, CSGALNACT1, ARL8A, RPTOR, ZDHHC21,
TMEM272, KNCN, LRP2BP, CDH24, GRM1, RTF1, NOXRED1, STK40, ZMYM6, LOC647030, FFAR1, SLC30A9, KRTAP15-1, EML1, PCSK5, ZNF177, HARS2, OR8H3, NDST2, LINC00847, DCAF4, NOX5, CDKN2AIP, FERRY3, HTR3D,
INO80, PRKCE, TMEM240, CRYZL1, VASN, LOC400943, GGT7, SLCO1B7, CRTAM, CAMSAP1, TCAP, TBK1, STK36, POP1, SNX16, ZNF383, ARFRP1, TMEM71, ZFR, ART5, LOC79160, VPS54, KANSL1, RBM34, UGT2B15,
DHX36, SNX9, EPB41, ESCO1, CAV2, SPATA31E1, TCHH, LYRM7, SLC9B2, STAG3, SMIM13, MST1L, RABEP1, REG1CP, SLC35F6, ABCC1, L3MBTL3, ANKRD10, INPP5E, LOC642929, OXT, DBR1, LGALS12, RSF1, DSEL,
PCDHA3, NR2C2, ARHGEF12, CNRIP1, NRDE2, LINC01260, ADAM8, SEMA3F, RC3H1, PRPF39, CAPN3, ZNF668, CITED2, RSBN1L, KRT33B, CD1B, ZFP69B, ZNF415, GPR50, KRTAP5-5, KRT24, NBEAL1, LRRC2, MAGEE2, CBLL2,
PRPS2, ACOX1, SPDYE1, TBC1D3F, BCLAF1, RBM26, WDR47, JADE2, POTED, PLA2G10, PGBD4, ASB13, DEFB118, VPS33A, INS, ANKRD26, PNISR, SPATA46, NXPH3, PILRA, CAMKK2, PPIL2, ZNF37BP, KRT79, KRTAP12-3,
RALGPS1, AFAP1-AS1, FOXN3-AS2, CLCN1, HYCC2, LY6G6D, SMYD5, DPP10, HECTD4, KMT2A, FSIP1, THAP2, AGPAT4, CELF5, MARCHF3, SGMS1, GDPD1, RBM5, MET, C8orf48, HCN1, TPR, CCDC112, ADCK1, NCOA6,
HOXB13, CDC5L, ZNF585A, GOLGA8A, ERP44, NUP50, SYNGAP1, SLC34A1, CHD1, RAB40A, NAV2, NPY5R, PRDM8, C9orf40, AGRN, RPS15, PPP1R15A, CCL18, ARB2A, OR5P2, MYO1E, SMCO3, RABGEF1, LCE6A, PJA2,
TBC1D30, SCAPER, BRD10, RASL10A, ZC3H4, INKA1, LOC283588, DUSP19, ZMYM2, SLC16A2, SYNPR, SPACA5, AGGF1, CD300LD-AS1, RASGEF1C, ARF6, ARHGEF3, CLK1, KIR3DL1, CLVS1, ADCYAP1, LY6G5B, PYROXD1, CDR2, ANKAR,
DLGAP2, KATNBL1, SMAD2, SLC35D4, TDG, MAGEB16, CCDC61, NPY, ANKRD46, CDC42EP1, DOT1L, TRAPPC10, AACS, OR4C15, EIF2S2, OXSR1, GRIA3, UCMA, ATP6V1E2, GTF2A1, CLASP2, SMPDL3A, MUC21, SLC25A52, KLHL29,
SPOP, ZNF136, SKIC3, LINC01114, SRFBP1

Low expression (564):
FBXO5, LDLR, TTC8, PRKD2, LOXL1, PNP, NSUN7, RSPH3, CENPM, FBXL7, PCBD2, LOC401480, HSPA2, PPARA, IFT25, S100A6, CYP20A1, WEE1, GNG7, CCDC160, TRAF3IP2, TMTC2, MTARC2, DDIT4, TNFRSF19,
CNMD, MYBL2, FAM114A1, CKAP2, LOC100133091, RNF11, PLSCR4, CCNE1, PLIN3, LIN52, MXD3, BCL2L13, FGFR3, MICOS10, DHRSX, DUSP16, DBT, CHEK2P2, TMEM230, CRYAB, NQO1, EDNRB, YAP1, BTBD17, PSKH1,
CDKN2C, TMEM129, RIPK1, GSTK1, FGF14-AS2, SNRPD3, PIPOX, ASF1B, TRIM44, PLEKHG1, EFHD2, TRIM47, GYPA, NOTCH1, PCTP, ZNF219, GINS1, CIBAR2, DPP7, EPB41L2, GYG2, MRPL45P2, FKBP2, DNAH14, RAB42,
CD9, DTNA, CDC20, SNX3, DENND2B, TTYH2, ARHGAP19, PCOTH, CIB1, FANK1, AGT, TMBIM1, CKS1B, GAREM2, HEY2, SNX33, PARP3, TNC, BAMBI, BBOX1, TCF19, S100A13, ARHGAP10, CHEK2, NUBP1,
HHIP-AS1, TIMCCP1, PIR, ODAD2, BTG3, PTTG3P, RCN1, TTC12, SERTAD3, HSDL2, LFNG, H2AX, ECI2, ECI1, GLI2, KIF23, SEPTIN9, VEGFC, CCNA2, ZFHX4-AS1, NMB, ALDH7A1, CENPK, HMG20B, SCUBE2,
GLYATL2, MLC1, CDC45, TP53I3, DNMBP, GUCD1, RPS6KA1, TIMCC, CRYL1, FAM111A, TRIM21, CRYZ, ALDOC, VSTM4, MRPL20, PRKCQ-AS1, GTSE1, LRRN1, FSIP2, FKBP9, PARD3B, APBB2, EMILIN2, ABCG8, CLDN10,
CCNY, CYREN, SLC1A3, ASL, PRR5L, NIPSNAP2, LOC149351, TMEM154, PPCDC, BUB1, PTPN21, TOM1L1, UBE2CP4, CHEK1, FIGNL2, SOX3, IL17D, PCBD1, PTTG1, DCXR, ZBTB11-AS1, SIPA1, SRI, TNIP2, KIF18A,
ALDH4A1, RAB8A, LAMP5, STK33, TMEM79, PDLIM5, SEPHS1, ZDHHC3, IQCH, POFUT2, THEM4, HHAT, RDH12, TPX2, RFXANK, SKA1, MT1H, CPQ, SLC43A3, ZNF114, ZNF343, PAM, CASP6, ADHFE1, PLEKHG3,
COL4A6, SACK1D, SPMIP4, MCM10, LOC100287852, GFAP, ATRAID, CYTL1, PLAU, SCARF2, SELENOP, CEACAM20, LOC100131482, PRDX6, SDSL, ATP8A1, PTTG2, ATP5PD, HAS2, DMRTC1, SYT9, KLF15, STAP2, SPAG5, SEMA5B,
PDLIM4, LOC100133315, CHST14, TACC3, NDUFB10, CLMB, GINS4, DGLUCY, PAFAH2, PCCA, PTPRJ, DSG2, TPD52L1, EPHX2, MFAP4, UBE2C, METRN, PHYH, ZNF423, EXO1, CFAP144, POFUT3, ACOX2, CHKA, CDCA3,
MYLK, PDE6B, MIR924HG, LPCAT1, LOC642441, CPT2, CLYBL, PAX6, CFAP251, GNG4, SOCS1, MEIS3P1, VEPH1, SHCBP1, HSPB1, CDC25A, FBLN7, MUSTN1, TRIM22, SH3BP4, HEPH, NDC80, STK17B, FOXN4, NDE1,
ULK4P3, LITAF, COX4I1, FZD6, TRPM6, RND2, NEUROD4, ZNF490, SPAG9, AP3B1, EMC9, AR, AXL, PGM1, KLHDC8B, MXRA7, LOC644450, SPC25, HSPB2, POSTN, SOX17, NDST4, TACC1, TRPM4, LRIG3,
CTSV, DEFA3, FAM89A, HACL2, KIF2C, PON2, SHROOM1, FHOD1, FAM53C, CASP9, DELE1, EPHB3, KIF11, CD99, ZNF788P, ARHGEF6, ZSCAN29, TMEM248, HMGB2, DNAH11, TMC8, NRARP, PAAF1, DTYMK, CD63,
GLI1, RANGRF, ACAA2, CPNE8, GPX7, DIO3OS, ADAR, EFEMP2, RSPH1, KCTD8, PGCKA1, NDUFA6, PGAP6, SHKBP1, STK26, TGIF1, CLCN5, RGS3, DTL, POPDC2, GSTO1, CENPA, TROAP, ARPIN, MME,
TRMT112, GDPD2, KIFC1, CCND1, TK1, SMO, RCAN3, TMEM196, BTN2A2, PRELID3B, TSLIG1, BMP7, GNB1, CCL14, CFAP45, RTCB, RAB31, ABTB2, PARP4, PLSCR1, QPCT, MXRA8, HMMR, BEX3, GATC,
KCTD9P6, NKAIN4, LOC100130938, NCAM1, DHRS7B, MXD1, ORC1, ASPM, PTPN11, PAQR8, TEX261, STON2, CIT, DDAH1, CDH23, ADSL, WFDC1, SKA3, IRF9, SLC13A5, USP45, NUP93, MAP3K5, UBE2F, BCL3,
RAB37, PSAT1, IGSF10, WDFY4, ADAMTS4, MTA3, CD44, ABCC6, ACSS1, EMCN, CDKN3, CXXC5, ENPP1, NAGA, MRPL22, TP53TG1, WASHC2C, GINS3, ZBED1, SPC24, RGS16, PDGFRB, TKTL1, MANF, TIMP3,
DNAJB1, CENPI, RLBP1, S100PBP, NDUFA7, NMNAT3, PHKA1, ATP11A, POC1A, LRR1, ZIC1, ANKRD29, GPRC5B, BTBD3, MID2, MBNL3, MT1L, COL4A2, PRMT6, SHD, RFTN2, POMGNT1, ITPKA, SPOCK2, CD52,
TXNL4A, DYSF, CCNB1, BLOC1S5, LIPT2, SMOC2, GNG12, CMTM5, KATNAL2, C1R, GAL3ST1, CDCA8, PHACTR2, RFX4, ZIC5, PLPBP, QPRT, NTPCR, RAB32, COMMD4, SLC6A10PB, TAPT1-AS1, SIX4, CNTN6, FAH,
XPO4, GEM, SHC3, KRT10-AS1, BAIAP3, WLS, HDGFL2, TAP1, SERTAD4-AS1, RUNX2, AOX1, ELP4, APOM, PRR29, DNASE1, SCLY, E2F8, CISD3, ACSF2, GATA6, TREX1, MRPS17, HEXB, HDC, TPPP3,
VWA1, CYTH3, ID4, CCNJL, TIMP4, ADSS1, CEP55, ACADS, TIPARP, GDF11, ZDHHC4, TMEM184C, ZWINT, RBPMS2, NOM1, TSPAN12, MLEC, ZNF280A, GCSH, FGL1, S100A16, RPP25L, DCTD, TBC1D22A, GXYLT1,
CASQ1, LGALS3, SHFL, LRP2, OXGR1, COL5A2, IFT54, STEAP2, ZC3HAV1, LPA, JPT2, INHBB, LOC493754, ACSBG1, PF4V1, LOC100132306, PCLAF, TMEM35B, SFRP4, CFAP210, GLIS3, PKMYT1, CYB5A, ISG15, PPP1R3C,
CPXM1, HUNK, TNFRSF12A, LOC100132831, PSPH, LCAT, MSRB1, SESN2, TONSL, MT1X, GLYATL1P2, GALNT12, MYL6, PLEKHA2

Gene set: inner CP in caudal midinferior temporal cortex (area TF)
